Gene set: MP_ECTOPIC_SERTOLI_CELLS
Species: Mus musculus
Database: MSigDB 2026.2.Mm, Mammalian Phenotype Ontology
Description: abnormal position of the supporting cells of the seminiferous tubule epithelium that create the blood-testes barrier and enable spermatogenesis
Exact source: MP:0006428

Members (6):
- Bsg (basigin)
- Kpna6 (karyopherin subunit alpha 6)
- Mad2l2 (MAD2 mitotic arrest deficient-like 2)
- Map7 (microtubule-associated protein 7)
- Nr0b1 (nuclear receptor subfamily 0, group B, member 1)
- Xkr8 (XK related 8)
